Organism: Candidozyma auris
Source: Gene Ontology annotations
Aspect: molecular function
Evidence codes: IEA electronic annotation

Genes annotated directly (2):
- B9J08_002974: enables, IEA
- B9J08_004448: enables, IEA

GO term: biotin transmembrane transporter activity
Enables the transfer of biotin from one side of a membrane to the other. Biotin is cis-tetrahydro-2-oxothieno(3,4-d)imidazoline-4-valeric acid; the (+) enantiomer is very widely distributed in cells and serves as a carrier in a number of enzymatic beta-carboxylation reactions.
Identifier: GO:0015225
Parent terms: is a monocarboxylic acid transmembrane transporter activity; is a vitamin transmembrane transporter activity; is a sulfur compound transmembrane transporter activity
